Organism: Homo sapiens
Source: DisGeNET, curated associations
Class: Disease or Syndrome

Associated genes (30):
- INS (insulin): score 0.70; CTD; 2 papers
- PRKCB (protein kinase C beta): score 0.54; CTD; 1 papers
- GCK (glucokinase): score 0.50; CTD; 1 papers
- IL6 (interleukin 6): score 0.50; CTD; 1 papers
- INSR (insulin receptor): score 0.50; CTD; 1 papers
- HNF1A (HNF1 homeobox A): score 0.50; CTD; 1 papers
- AGER (advanced glycosylation end-product specific receptor): score 0.40; CTD; 1 papers
- GCG (glucagon): score 0.40; CTD; 2 papers
- LEP (leptin): score 0.40; CTD; 2 papers
- NFE2L2 (NFE2 like bZIP transcription factor 2): score 0.40; CTD; 1 papers
- NOS3 (nitric oxide synthase 3): score 0.40; CTD; 1 papers
- CCL2 (C-C motif chemokine ligand 2): score 0.40; CTD; 1 papers
- ADIPOQ (adiponectin, C1Q and collagen domain containing): score 0.40; CTD; 1 papers
- PTGS2 (prostaglandin-endoperoxide synthase 2): score 0.35; CTD; 1 papers
- LEPR (leptin receptor): score 0.33; CTD; 8 papers
- SP1 (Sp1 transcription factor): score 0.33; CTD; 1 papers
- IRS2 (insulin receptor substrate 2): score 0.33; CTD; 2 papers
- CD40 (CD40 molecule): score 0.31; CTD; 1 papers
- NQO1 (NAD(P)H quinone dehydrogenase 1): score 0.31; CTD; 1 papers
- GPX1 (glutathione peroxidase 1): score 0.31; CTD; 1 papers
- HSD11B1 (hydroxysteroid 11-beta dehydrogenase 1): score 0.31; CTD; 1 papers
- SIM1 (SIM bHLH transcription factor 1): score 0.31; CTD; 1 papers
- COL3A1 (collagen type III alpha 1 chain): score 0.30; CTD; 1 papers
- FBN1 (fibrillin 1): score 0.30; CTD; 1 papers
- FCGR3B (Fc gamma receptor IIIb): score 0.30; CTD; 1 papers
- HMGA1 (high mobility group AT-hook 1): score 0.30; CTD; 1 papers
- ITGAM (integrin subunit alpha M): score 0.30; CTD; 1 papers
- PRKAR1A (protein kinase cAMP-dependent type I regulatory subunit alpha): score 0.30; CTD; 1 papers
- CD163 (CD163 molecule): score 0.30; CTD; 1 papers
- PRDX4 (peroxiredoxin 4): score 0.30; CTD; 1 papers

Disease: Hyperglycemia
UMLS: C0020456
